Organism: Danio rerio
Source: Alliance of Genome Resources disease annotations (part 1 of 2)
Evidence codes: IEA electronic annotation; TAS traceable author statement

Associated genes (574):
- abat (4-aminobutyrate aminotransferase): implicated via orthology, IEA based on ABAT (Hsa)
- abca1a: implicated via orthology, IEA based on ABCA1 (Hsa)
- abca1b: implicated via orthology, IEA based on ABCA1 (Hsa)
- acadvl (acyl-CoA dehydrogenase very long chain): marker via orthology, IEA based on ACADVL (Hsa)
- ache: implicated via orthology, IEA based on ACHE (Hsa)
- adam10b: marker via orthology, IEA based on Adam10 (Rno)
- adam17a: implicated via orthology, IEA based on ADAM17 (Hsa)
- adam17b: implicated via orthology, IEA based on ADAM17 (Hsa)
- adam9b: marker via orthology, IEA based on Adam9 (Rno)
- adipoqa: marker via orthology, IEA based on ADIPOQ (Hsa)
- adipoqb: marker via orthology, IEA based on ADIPOQ (Hsa)
- adra1aa: implicated via orthology, IEA based on ADRA1A (Hsa)
- adra1ab: implicated via orthology, IEA based on ADRA1A (Hsa)
- adrb3a: implicated via orthology, IEA based on ADRB3 (Hsa)
- adrb3b: implicated via orthology, IEA based on ADRB3 (Hsa)
- agt: marker via orthology, IEA based on AGT (Hsa)
- agtr1a: implicated via orthology, IEA based on AGTR1 (Hsa)
- agtr1b: implicated via orthology, IEA based on AGTR1 (Hsa)
- aifm1: marker via orthology, IEA based on AIFM1 (Hsa)
- akr7a3: marker via orthology, IEA based on AKR7A2 (Hsa)
- aldh2.1: implicated via orthology, IEA based on ALDH2 (Hsa)
- aldh2.2: implicated via orthology, IEA based on ALDH2 (Hsa)
- alox12: marker via orthology, IEA based on ALOX15 (Hsa)
- ank2a: implicated via orthology, IEA based on Ank2 (Dme)
- ank3b: implicated via orthology, IEA based on Ank2 (Dme)
- anxa5a: marker via orthology, IEA based on ANXA5 (Hsa)
- anxa5b: marker via orthology, IEA based on ANXA5 (Hsa)
- aoc2: marker via orthology, IEA based on AOC3 (Hsa)
- apba2a: implicated via orthology, IEA based on Apba2 (Mmu)
- apba2b: implicated via orthology, IEA based on Apba2 (Mmu)
- apbb1: implicated via orthology, IEA based on APBB1 (Hsa)
- apbb2b: implicated via orthology, IEA based on APBB2 (Hsa)
- apc: marker via orthology, IEA based on APC (Hsa)
- apoa1a (apolipoprotein A1a): implicated via orthology, IEA based on APOA1 (Hsa)
- apoa1b: implicated via orthology, IEA based on APOA1 (Hsa)
- apoa4a: implicated via orthology, IEA based on APOA4 (Hsa)
- apoa4b.1: implicated via orthology, IEA based on APOA4 (Hsa)
- apoa4b.2 (apolipoprotein A4 b, tandem duplicate 2): implicated via orthology, IEA based on APOA4 (Hsa)
- apoa4b.3: implicated via orthology, IEA based on APOA4 (Hsa)
- apoc1: implicated via orthology, IEA based on APOC1 (Hsa)
- apoda.1: marker via orthology, IEA based on APOD (Hsa)
- apoda.2: marker via orthology, IEA based on APOD (Hsa)
- apodb: marker via orthology, IEA based on APOD (Hsa)
- apoea: marker via orthology, IEA based on APOE (Hsa), Apoe (Rno) | implicated via orthology, IEA based on APOE (Hsa)
- apoeb: implicated via orthology, IEA based on APOE (Hsa) | marker via orthology, IEA based on APOE (Hsa), Apoe (Rno)
- appa: implicated via orthology, IEA based on APP (Hsa), App (Mmu), App (Rno), Appl (Dme), apl-1 (Cel); IEA based on APP (Hsa) | marker via orthology, IEA based on APP (Hsa), App (Rno)
- appb: implicated via orthology, IEA based on APP (Hsa), App (Mmu), App (Rno), Appl (Dme), apl-1 (Cel); IEA based on APP (Hsa) | marker via orthology, IEA based on APP (Hsa), App (Rno)
- appl1: implicated via orthology, IEA based on APPL1 (Hsa)
- aqp4: marker via orthology, IEA based on AQP4 (Hsa)
- ass1: marker via orthology, IEA based on ASS1 (Hsa)
- atf2: marker via orthology, IEA based on ATF2 (Hsa)
- atm: marker via orthology, IEA based on ATM (Hsa)
- atp5f1a: marker via orthology, IEA based on Atp5f1a (Rno)
- atp5f1d: marker via orthology, IEA based on ATP5F1D (Hsa)
- atp5mg: marker via orthology, IEA based on ATP5MG (Hsa)
- atp5po: marker via orthology, IEA based on ATP5PO (Hsa)
- atp7a: marker via orthology, IEA based on Atp7a (Rno)
- atr: marker via orthology, IEA based on ATR (Hsa)
- bace1: implicated via orthology, IEA based on BACE1 (Hsa) | marker via orthology, IEA based on Bace1 (Rno)
- bace2: implicated via orthology, IEA based on BACE2 (Hsa) | marker via orthology, IEA based on BACE2 (Hsa)
- bada: marker via orthology, IEA based on BAD (Hsa)
- badb: marker via orthology, IEA based on BAD (Hsa)
- baiap2a: marker via orthology, IEA based on BAIAP2 (Hsa)
- baiap2b: marker via orthology, IEA based on BAIAP2 (Hsa)
- barhl1a: marker via orthology, IEA based on BARHL1 (Hsa)
- barhl1b: marker via orthology, IEA based on BARHL1 (Hsa)
- baxa: marker via orthology, IEA based on BAX (Hsa), Bax (Rno)
- baxb: marker via orthology, IEA based on BAX (Hsa)
- bcl2a (BCL2 apoptosis regulator a): implicated via orthology, IEA based on Bcl2 (Rno) | marker via orthology, IEA based on BCL2 (Hsa), Bcl2 (Rno)
- bcl2b: marker via orthology, IEA based on BCL2 (Hsa)
- bcl2l1: marker via orthology, IEA based on BCL2L1 (Hsa)
- bdnf: implicated via orthology, IEA based on BDNF (Hsa) | marker via orthology, IEA based on BDNF (Hsa), Bdnf (Rno)
- becn1: marker via orthology, IEA based on BECN1 (Hsa)
- bptf: marker via orthology, IEA based on BPTF (Hsa)
- brip1: marker via orthology, IEA based on BRIP1 (Hsa)
- c1qb: marker via orthology, IEA based on C1QB (Hsa)
- c3a.1: implicated via orthology, IEA based on C3 (Hsa)
- c3a.2: implicated via orthology, IEA based on C3 (Hsa)
- c3a.3: implicated via orthology, IEA based on C3 (Hsa)
- c3a.4: implicated via orthology, IEA based on C3 (Hsa)
- c3a.6: implicated via orthology, IEA based on C3 (Hsa)
- c3b.1: implicated via orthology, IEA based on C3 (Hsa)
- c3b.2 (complement C3b, tandem duplicate 2): implicated via orthology, IEA based on C3 (Hsa)
- c5ar1: marker via orthology, IEA based on C5AR1 (Hsa)
- calm1a: marker via orthology, IEA based on CALM1 (Hsa)
- calm1b: marker via orthology, IEA based on CALM1 (Hsa)
- camk2a: marker via orthology, IEA based on CAMK2A (Hsa)
- capn1: marker via orthology, IEA based on CAPN1 (Hsa)
- capn1a: marker via orthology, IEA based on CAPN1 (Hsa)
- capn1b: marker via orthology, IEA based on CAPN1 (Hsa)
- capn2a: marker via orthology, IEA based on CAPN2 (Hsa)
- capn2b (calpain 2, (m/II) large subunit b): marker via orthology, IEA based on CAPN2 (Hsa)
- capn2l (calpain 2, (m/II) large subunit, like): marker via orthology, IEA based on CAPN2 (Hsa)
- casp2 (caspase 2, apoptosis-related cysteine peptidase): marker via orthology, IEA based on CASP2 (Hsa)
- casp23: marker via orthology, IEA based on CASP5 (Hsa)
- casp3a: marker via orthology, IEA based on CASP3 (Hsa), Casp3 (Rno)
- casp3b: marker via orthology, IEA based on CASP3 (Hsa), Casp3 (Rno)
- casp6a: marker via orthology, IEA based on CASP6 (Hsa)
- casp6b.1: marker via orthology, IEA based on CASP6 (Hsa)
- casp6b.2: marker via orthology, IEA based on CASP6 (Hsa)
- casp7: implicated via orthology, IEA based on CASP7 (Hsa)
- casp8: marker via orthology, IEA based on CASP8 (Hsa), Casp8 (Rno)
- casp9: marker via orthology, IEA based on CASP9 (Hsa)
- caspa: marker via orthology, IEA based on CASP1 (Hsa), CASP5 (Hsa), Casp12 (Rno)
- caspb: marker via orthology, IEA based on Casp12 (Rno)
- caspbl: marker via orthology, IEA based on Casp12 (Rno)
- cast: marker via orthology, IEA based on CAST (Hsa)
- cav1 (caveolin 1): implicated via orthology, IEA based on Cav1 (Mmu)
- ccl35.1 (chemokine (C-C motif) ligand 35, duplicate 1): marker via orthology, IEA based on CCL5 (Hsa)
- ccl35.2: marker via orthology, IEA based on CCL5 (Hsa)
- ccng1: marker via orthology, IEA based on CCNG1 (Hsa)
- ccr11.1: marker via orthology, IEA based on CCR5 (Hsa); IEA based on CCR1 (Hsa) | implicated via orthology, IEA based on Ccr5 (Rno)
- ccr2: marker via orthology, IEA based on CCR5 (Hsa)
- cd36: marker via orthology, IEA based on CD36 (Hsa)
- cd40lg: marker via orthology, IEA based on CD40LG (Hsa)
- cdc42: marker via orthology, IEA based on CDC42 (Hsa)
- cdk5: marker via orthology, IEA based on Cdk5 (Rno) | implicated via orthology, IEA based on CDK5 (Hsa)
- cdk5r1a (cyclin dependent kinase 5, regulatory subunit 1a (p35)): implicated via orthology, IEA based on CDK5R1 (Hsa)
- cdk5r1b (cyclin dependent kinase 5, regulatory subunit 1b (p35)): implicated via orthology, IEA based on CDK5R1 (Hsa)
- cdk7: marker via orthology, IEA based on CDK7 (Hsa)
- cebpa: marker via orthology, IEA based on CEBPA (Hsa)
- cebpb: marker via orthology, IEA based on CEBPB (Hsa)
- cftr: marker via orthology, IEA based on CFTR (Hsa)
- chata: implicated via orthology, IEA based on CHAT (Hsa) | marker via orthology, IEA based on Chat (Rno)
- chatb: implicated via orthology, IEA based on CHAT (Hsa)
- chrna4b: marker via orthology, IEA based on CHRNA4 (Hsa)
- chrna7a: marker via orthology, IEA based on CHRNA7 (Hsa)
- cib1 (calcium and integrin binding 1 (calmyrin)): marker via orthology, IEA based on Cib1 (Rno)
- clocka: implicated via orthology, IEA based on CLOCK (Hsa)
- clockb: implicated via orthology, IEA based on CLOCK (Hsa)
- clu: marker via orthology, IEA based on CLU (Hsa)
- cox7c: marker via orthology, IEA based on COX7C (Hsa)
- crhb: marker via orthology, IEA based on CRH (Hsa)
- csnk1a1: implicated via orthology, IEA based on HRR25 (Sce) | marker via orthology, IEA based on CSNK1A1 (Hsa)
- csnk1da (casein kinase 1, delta a): marker via orthology, IEA based on CSNK1D (Hsa) | implicated via orthology, IEA based on HRR25 (Sce)
- csnk1db: marker via orthology, IEA based on CSNK1D (Hsa) | implicated via orthology, IEA based on HRR25 (Sce)
- csnk1e: marker via orthology, IEA based on CSNK1E (Hsa) | implicated via orthology, IEA based on HRR25 (Sce)
- cst3: marker via orthology, IEA based on CST3 (Hsa)
- ctnnb1 (catenin beta 1): marker via orthology, IEA based on CTNNB1 (Hsa), Ctnnb1 (Rno)
- ctnnb2: marker via orthology, IEA based on CTNNB1 (Hsa), Ctnnb1 (Rno)
- ctsd: implicated via orthology, IEA based on CTSD (Hsa)
- ctss1: marker via orthology, IEA based on CTSS (Hsa)
- ctss2.1: marker via orthology, IEA based on CTSS (Hsa)
- ctss2.2: marker via orthology, IEA based on CTSS (Hsa)
- ctssl: marker via orthology, IEA based on CTSS (Hsa)
- cyp19a1a: implicated via orthology, IEA based on CYP19A1 (Hsa)
- cyp19a1b: implicated via orthology, IEA based on CYP19A1 (Hsa)
- cyp46a1.1: implicated via orthology, IEA based on CYP46A1 (Hsa)
- cyp46a1.2: implicated via orthology, IEA based on CYP46A1 (Hsa)
- cyp46a1.3: implicated via orthology, IEA based on CYP46A1 (Hsa)
- cyp46a1.4: implicated via orthology, IEA based on CYP46A1 (Hsa)
- cyp51a1: implicated via orthology, IEA based on ERG11 (Sce)
- dbn1: marker via orthology, IEA based on DBN1 (Hsa)
- dlg4b: marker via orthology, IEA based on DLG4 (Hsa)
- dlst: implicated via orthology, IEA based on DLST (Hsa)
- dnaja (DnaJ heat shock protein family (Hsp40) member A): implicated via orthology, IEA based on YDJ1 (Sce)
- dnaja1: implicated via orthology, IEA based on YDJ1 (Sce)
- dnaja2a: implicated via orthology, IEA based on YDJ1 (Sce)
- dnaja2b (DnaJ heat shock protein family (Hsp40) member A2b): implicated via orthology, IEA based on YDJ1 (Sce)
- dnm1a: marker via orthology, IEA based on DNM1 (Hsa), Dnm1 (Rno)
- dnm1b: marker via orthology, IEA based on DNM1 (Hsa), Dnm1 (Rno)
- dnm1l: marker via orthology, IEA based on DNM1L (Hsa)
- drd1a: marker via orthology, IEA based on DRD1 (Hsa)
- drd1b: marker via orthology, IEA based on DRD1 (Hsa)
- drd2a: marker via orthology, IEA based on DRD2 (Hsa)
- drd2b: marker via orthology, IEA based on DRD2 (Hsa)
- drd3: marker via orthology, IEA based on DRD3 (Hsa)
- drd4-rs: marker via orthology, IEA based on DRD4 (Hsa)
- drd4a: marker via orthology, IEA based on DRD4 (Hsa)
- drd4b: marker via orthology, IEA based on DRD4 (Hsa)
- drd5a (dopamine receptor D5a): marker via orthology, IEA based on DRD5 (Hsa)
- dre-mir-132-1: marker via orthology, IEA based on MIR132 (Hsa)
- dync1h1: marker via orthology, IEA based on DYNC1H1 (Hsa)
- e2f1: marker via orthology, IEA based on E2F1 (Hsa)
- ece1: implicated via orthology, IEA based on ECE1 (Hsa)
- eef1a2: marker via orthology, IEA based on EEF1A2 (Hsa)
- eef2a.1: marker via orthology, IEA based on EEF2 (Hsa)
- eef2a.2: marker via orthology, IEA based on EEF2 (Hsa)
- eef2b: marker via orthology, IEA based on EEF2 (Hsa)
- eef2k: marker via orthology, IEA based on EEF2K (Hsa)
- eef2l2: marker via orthology, IEA based on EEF2 (Hsa)
- egf: marker via orthology, IEA based on EGF (Hsa)
- egr1: marker via orthology, IEA based on EGR1 (Hsa)
- eif2ak2: implicated via orthology, IEA based on EIF2AK2 (Hsa)
- eif2s1a: marker via orthology, IEA based on EIF2S1 (Hsa) | implicated via orthology, IEA based on EIF2S1 (Hsa)
- eif2s1b: implicated via orthology, IEA based on EIF2S1 (Hsa) | marker via orthology, IEA based on EIF2S1 (Hsa)
- elk1: marker via orthology, IEA based on ELK1 (Hsa)
- eno1a: implicated via orthology, IEA based on ENO1 (Hsa)
- eno1b: implicated via orthology, IEA based on ENO1 (Hsa)
- ep300a: marker via orthology, IEA based on EP300 (Hsa)
- ep300b: marker via orthology, IEA based on EP300 (Hsa)
- epha4a: marker via orthology, IEA based on EPHA4 (Hsa)
- ephx1: marker via orthology, IEA based on EPHX1 (Hsa)
- ephx5: marker via orthology, IEA based on EPHX1 (Hsa)
- epoa: implicated via orthology, IEA based on EPO (Hsa)
- epob: implicated via orthology, IEA based on EPO (Hsa)
- epor: marker via orthology, IEA based on EPOR (Hsa)
- ercc2: marker via orthology, IEA based on ERCC2 (Hsa)
- ercc3: marker via orthology, IEA based on ERCC3 (Hsa)
- eslec: marker via orthology, IEA based on REG1A (Hsa)
- esr1: implicated via orthology, IEA based on ESR1 (Hsa)
- esr2a: marker via orthology, IEA based on ESR2 (Hsa) | implicated via orthology, IEA based on ESR2 (Hsa)
- esr2b: implicated via orthology, IEA based on ESR2 (Hsa) | marker via orthology, IEA based on ESR2 (Hsa)
- fabp3: marker via orthology, IEA based on FABP3 (Hsa)
- fadd: marker via orthology, IEA based on FADD (Hsa)
- fas: marker via orthology, IEA based on FAS (Hsa)
- fgf1a: marker via orthology, IEA based on FGF1 (Hsa)
- fgf1b: marker via orthology, IEA based on FGF1 (Hsa)
- fgfr1a: marker via orthology, IEA based on FGFR1 (Hsa)
- fgfr1b (fibroblast growth factor receptor 1b): marker via orthology, IEA based on FGFR1 (Hsa)
- fis1: marker via orthology, IEA based on FIS1 (Hsa)
- foxo3a: marker via orthology, IEA based on FOXO3 (Hsa)
- foxo3b: marker via orthology, IEA based on FOXO3 (Hsa)
- fxyd6 (FXYD domain containing ion transport regulator 6): marker via orthology, IEA based on FXYD6 (Hsa)
- fyna: marker via orthology, IEA based on FYN (Hsa)
- fynb: marker via orthology, IEA based on FYN (Hsa)
- gapdh: implicated via orthology, IEA based on GAPDH (Hsa); IEA based on GAPDH (Hsa), Gapdh (Rno) | marker via orthology, IEA based on GAPDH (Hsa)
- gapdhs: implicated via orthology, IEA based on GAPDHS (Hsa)
- gcga: implicated via orthology, IEA based on GCG (Hsa)
- gcgb: implicated via orthology, IEA based on GCG (Hsa)
- gdnfa: marker via orthology, IEA based on GDNF (Hsa)
- gdnfb: marker via orthology, IEA based on GDNF (Hsa)
- glud1a: marker via orthology, IEA based on GLUD1 (Hsa)
- glud1b: marker via orthology, IEA based on GLUD1 (Hsa)
- glula: marker via orthology, IEA based on GLUL (Hsa)
- glulb: marker via orthology, IEA based on GLUL (Hsa)
- gnas: marker via orthology, IEA based on GNAS (Hsa)
- grin1a: marker via orthology, IEA based on GRIN1 (Hsa)
- grin1b: marker via orthology, IEA based on GRIN1 (Hsa)
- grin2aa: marker via orthology, IEA based on GRIN2A (Hsa)
- grin2ab: marker via orthology, IEA based on GRIN2A (Hsa)
- grin2ba: implicated via orthology, IEA based on GRIN2B (Hsa)
- grin2bb (glutamate ionotropic receptor NMDA type subunit 2B b): implicated via orthology, IEA based on GRIN2B (Hsa)
- grna: implicated via orthology, IEA based on GRN (Hsa)
- grnb: implicated via orthology, IEA based on GRN (Hsa)
- gsk3ab: implicated via orthology, IEA based on sgg (Dme)
- gsk3ba: implicated via orthology, IEA based on GSK3B (Hsa), Gsk3b (Rno), sgg (Dme)
- gsk3bb: implicated via orthology, IEA based on GSK3B (Hsa)
- gsr: marker via orthology, IEA based on GSR (Hsa), Gsr (Rno)
- gss: implicated via orthology, IEA based on GSS (Hsa)
- gstm.1 (glutathione S-transferase mu, tandem duplicate 1): marker via orthology, IEA based on GSTM3 (Hsa)
- gstm.2: marker via orthology, IEA based on GSTM3 (Hsa)
- gsto1: implicated via orthology, IEA based on GSTO1 (Hsa)
- gsto2: implicated via orthology, IEA based on GSTO1 (Hsa), GSTO2 (Hsa); IEA based on GSTO1 (Hsa)
- gstp1.1 (glutathione S-transferase pi 1.1): implicated via orthology, IEA based on GSTP1 (Hsa)
- gstp1.2: implicated via orthology, IEA based on GSTP1 (Hsa)
- gstt1a: implicated via orthology, IEA based on GSTT1 (Hsa)
- gstt1b: implicated via orthology, IEA based on GSTT1 (Hsa)
- gucy1b1: marker via orthology, IEA based on GUCY1B1 (Hsa)
- hadhaa: marker via orthology, IEA based on HADHA (Hsa)
- hadhab: marker via orthology, IEA based on HADHA (Hsa)
- hadhb: marker via orthology, IEA based on HADHB (Hsa)
- hbaa1: marker via orthology, IEA based on Hba-a1 (Rno)
- hbaa2 (hemoglobin, alpha adult 2): marker via orthology, IEA based on Hba-a1 (Rno)
- hbae4: marker via orthology, IEA based on Hba-a1 (Rno)
- hbba1.2: marker via orthology, IEA based on Hba-a1 (Rno)
- hbl1: implicated via orthology, IEA based on MBL2 (Hsa) | marker via orthology, IEA based on MBL2 (Hsa)
- hbl2: marker via orthology, IEA based on MBL2 (Hsa) | implicated via orthology, IEA based on MBL2 (Hsa)
- hbl4: marker via orthology, IEA based on MBL2 (Hsa) | implicated via orthology, IEA based on MBL2 (Hsa)
- hif1aa: marker via orthology, IEA based on HIF1A (Hsa)
- hif1ab: marker via orthology, IEA based on HIF1A (Hsa)
- hivep1: implicated via orthology, IEA based on sma-9 (Cel)
- hivep2a: implicated via orthology, IEA based on sma-9 (Cel)
- hivep2b: implicated via orthology, IEA based on sma-9 (Cel)
- hmgcra (3-hydroxy-3-methylglutaryl-CoA reductase a): implicated via orthology, IEA based on HMGCR (Hsa)
- hmgcrb: implicated via orthology, IEA based on HMGCR (Hsa)
- hmox1a: implicated via orthology, IEA based on HMOX1 (Hsa)
- hmox1b: implicated via orthology, IEA based on HMOX1 (Hsa)
- hnrnpa1a: marker via orthology, IEA based on HNRNPA1 (Hsa)
- hnrnpa1b: marker via orthology, IEA based on HNRNPA1 (Hsa)
- hrasa: marker via orthology, IEA based on HRAS (Hsa)
- hrasb: marker via orthology, IEA based on HRAS (Hsa)
- hsd17b10: marker via orthology, IEA based on HSD17B10 (Hsa)
- hsd17b3: marker via orthology, IEA based on HSD17B3 (Hsa)
- hsd3b2: marker via orthology, IEA based on HSD3B2 (Hsa)
- hsp70.1 (heat shock cognate 70-kd protein, tandem duplicate 1): implicated via orthology, IEA based on HSPA1B (Hsa); IEA based on HSPA1A (Hsa)
- hsp70.3: implicated via orthology, IEA based on HSPA1A (Hsa); IEA based on HSPA1B (Hsa)
- hsp70l: implicated via orthology, IEA based on HSPA1A (Hsa); IEA based on HSPA1B (Hsa)
- hsp90aa1.1: marker via orthology, IEA based on HSP90AA1 (Hsa)
- hsp90aa1.2: marker via orthology, IEA based on HSP90AA1 (Hsa)
- hspa1b: implicated via orthology, IEA based on HSPA1A (Hsa); IEA based on HSPA1B (Hsa)
- hspa9: marker via orthology, IEA based on HSPA9 (Hsa)
- hspb1: marker via orthology, IEA based on Hspb1 (Rno)
- hspd1: implicated via orthology, IEA based on Hspd1 (Rno) | marker via orthology, IEA based on HSPD1 (Hsa)
- htr1aa: marker via orthology, IEA based on HTR1A (Hsa)
- htr1ab: marker via orthology, IEA based on HTR1A (Hsa)
- htr2aa (5-hydroxytryptamine receptor 2Aa): implicated via orthology, IEA based on Htr2a (Rno)
- htr2ab: implicated via orthology, IEA based on Htr2a (Rno)
- htr6: implicated via orthology, IEA based on HTR6 (Hsa)
- htra2-10: marker via orthology, IEA based on HTRA2 (Hsa)
- htra2-14: marker via orthology, IEA based on HTRA2 (Hsa)
- htra2-3: marker via orthology, IEA based on HTRA2 (Hsa)
- htra2-4: marker via orthology, IEA based on HTRA2 (Hsa)

Disease: Alzheimer's disease
A tauopathy that is characterized by memory lapses, confusion, emotional instability and progressive loss of mental ability and results in progressive memory loss, impaired thinking, disorientation, and changes in personality and mood starting and leads in advanced cases to a profound decline in cognitive and physical functioning and is marked histologically by the degeneration of brain neurons especially in the cerebral cortex and by the presence of neurofibrillary tangles and plaques containing beta-amyloid.
Identifier: DOID:10652
Synonyms: acute confusional senile dementia; AD; Alzheimer dementia (AD); Alzheimer disease; Alzheimer Sclerosis; Alzheimers dementia
Parent terms: is a dementia; is a tauopathy
Child terms with annotated genes: Alzheimer's disease 1 (13); Alzheimer's disease 2 (2); Alzheimer's disease 4 (3); Alzheimer's disease 3 (5); Alzheimer's disease 18 (3); Alzheimer's disease 9 (1)
